Organism: Rattus norvegicus
Source: Rat Genome Database disease ontology annotations
Evidence codes: ISO sequence orthology

Genes annotated directly (1):
- Dcdc2a (doublecortin domain containing 2a): ISO from CTD; ISO from OMIM; ISO from ClinVar PMID:16199547; 1 more

Disease: autosomal recessive nonsyndromic deafness 66
An autosomal recessive nonsyndromic deafness that has material basis in mutation in the DCDC2 gene on chromosome 6p22.
Identifier: DOID:0110517
Synonyms: autosomal recessive deafness 66; AUTOSOMAL RECESSIVE NONSYNDROMIC HEARING LOSS 66; DFNB66
Parent terms: is a autosomal recessive nonsyndromic deafness
